# NK T cell differentiation

Organism: Mus musculus
Source: Gene Ontology annotations
Aspect: biological process
Evidence codes: IBA biological aspect of ancestor; IGI genetic interaction; IMP mutant phenotype

The process in which a precursor cell type acquires the specialized features of a NK T cell.

Genes annotated directly (8):
- Txk (TXK tyrosine kinase): acts upstream of or within, IGI with Itk (occurs in thymus) PMID:18292523
- Traj18 (T cell receptor alpha joining 18): involved in, IMP PMID:26423156
- Psap (prosaposin): acts upstream of or within, IMP PMID:14684827
- Itk (IL2 inducible T cell kinase): acts upstream of or within, IGI with Txk (occurs in spleen) PMID:18292523; IGI with Txk (occurs in thymus) PMID:18292523; IMP (occurs in spleen) PMID:18292523; IMP (occurs in thymus) PMID:18292523 | involved in, IBA
- Fosl2 (fos-like antigen 2): acts upstream of or within, IMP PMID:19620306
- Atf2 (activating transcription factor 2): involved in, IMP PMID:16223777
- Cd1d1 (CD1d1 antigen): involved in, IMP PMID:9133426
- Zbtb7b (zinc finger and BTB domain containing 7B): involved in, IMP PMID:23105140

Further genes annotated to more specific terms (2):
- Tox (thymocyte selection-associated high mobility group box)
- Kctd9 (potassium channel tetramerisation domain containing 9)

Identifier: GO:0001865
Synonyms: natural killer T cell differentiation; natural T cell differentiation; NK T lymphocyte differentiation; NK T-cell differentiation; NK T-lymphocyte differentiation; NKT cell differentiation
Parent terms: is a alpha-beta T cell differentiation
Child terms with annotated genes: NK T cell lineage commitment (2)
